PD018545
Homo sapiens, Probes & Drugs

Targets (5):
- GRIN1 (glutamate ionotropic receptor NMDA type subunit 1): cellular pActivity 7.43
- GRIN2A (glutamate ionotropic receptor NMDA type subunit 2A): cellular pActivity 7.43
- GRIN2B (glutamate ionotropic receptor NMDA type subunit 2B): cellular pActivity 7.26
- NR1H3 (nuclear receptor subfamily 1 group H member 3): biochemical pActivity 6.66
- OSBP (oxysterol binding protein): biochemical pActivity 6.92
